microRNA set: Integrin-mediated Cell Adhesion
Species: Mus musculus
Database: miEAA, miRPathDB WikiPathways mature

microRNAs (2):
mmu-miR-126a-3p, mmu-miR-151-5p
